Breast_Huang07_161genes
Homo sapiens, GeneSigDB

Table 2. Genes that highly correlated with the sensitivity of 23 breast cancer cell lines to dasatinib

Tissue: Breast
Study organism: Human
Platform: affy_U133A
Source paper: PMID 17332353, Table21

Genes (131):
ABCA3, ABCG1, ABHD11, ACSL3, AGPS, AKR1C3, ANTXR2, ANXA1, ARHGAP29, ARX, ASCL2, BTN3A2, C14orf93, CA12, CALD1, CALM1, CAST, CAV1, CAV2, CAVIN1, CBX5, CDC42EP3, CDC42SE1, CERS6, CHPT1,
CHRM1, CLDN3, CLN3, COL5A1, COTL1, CREB3L4, CRNKL1, CYB561, DCBLD2, DEGS2, DENND2B, DNPH1, DPYD, DUSP10, EGFR, EIF4E3, ELAPOR1, ELK3, ELL2, EMP2, EPB41L5, EPHA2, EPHB2, EPS15L1, EXT1,
F2RL1, F3, FSTL1, FXYD5, GBP3, GNG12, GPD1L, GREB1, HID1, ICA1, IFI16, IFIT3, IGFBP2, IL15RA, INPP1, IRX5, ISOC1, ITGA5, JAG1, JPH1, KCTD12, LAMB3, LARP6, LYN, MAML2,
MAPT, MET, MSN, MYEF2, MYO10, NNMT, OSMR, P3H2, PALM2AKAP2, PARVA, PCDH7, PDCD4, PDGFC, PGM1, PLAU, PLCB4, PLEKHH1, POPDC3, PPP1R18, PREX1, PRLR, PRNP, PSMB8, PSMB9, RAC2,
RAI14, RHOB, RIPK4, SAMD9L, SBK1, SCARB1, SH3KBP1, SLC16A6, SLC1A2, SLC25A15, SLC35A1, SLC38A1, SNAI2, SOCS5, SPIN1, STARD10, TFF1, TFPI, TGFBI, TGFBR2, TNFRSF21, TOB1, TPD52, TRPS1, UBE2E3,
UBL3, UPP1, VPS37C, YME1L1, ZNF559, ZYX
